Organism: Sus scrofa
Source: Gene Ontology annotations
Aspect: cellular component
Evidence codes: IBA biological aspect of ancestor; IEA electronic annotation

Genes annotated directly (6):
- ATAT1 (alpha tubulin acetyltransferase 1): located in, IEA
- MARK2: located in, IEA
- MTCL1: is active in, IBA
- NUMA1 (nuclear mitotic apparatus protein 1): located in, IEA
- TPPP (tubulin polymerization promoting protein): colocalizes with, IEA
- TPPP3 (tubulin polymerization promoting protein family member 3): colocalizes with, IEA

GO term: microtubule bundle
An arrangement of closely apposed microtubules running parallel to each other.
Identifier: GO:0097427
Synonyms: microtubule fascicle
Parent terms: is a cellular anatomical structure; part of cytoskeleton
Child terms with annotated genes: cytoplasmic microtubule bundle (1)
